N4BP1
Homo sapiens, miEAA, miRTarBase mature

microRNAs (64):
- hsa-miR-101-3p
- hsa-miR-103a-3p
- hsa-miR-106b-5p
- hsa-miR-107
- hsa-miR-1224-5p
- hsa-miR-1228-3p
- hsa-miR-1262
- hsa-miR-151a-5p
- hsa-miR-155-5p
- hsa-miR-15a-5p
- hsa-miR-15b-5p
- hsa-miR-16-5p
- hsa-miR-17-5p
- hsa-miR-190a-3p
- hsa-miR-195-5p
- hsa-miR-2054
- hsa-miR-20a-5p
- hsa-miR-20b-5p
- hsa-miR-2276-3p
- hsa-miR-28-5p
- hsa-miR-3173-3p
- hsa-miR-32-3p
- hsa-miR-320b
- hsa-miR-3686
- hsa-miR-3689d
- hsa-miR-381-5p
- hsa-miR-424-5p
- hsa-miR-4436b-3p
- hsa-miR-451b
- hsa-miR-4524a-5p
- hsa-miR-4524b-5p
- hsa-miR-4632-5p
- hsa-miR-4645-3p
- hsa-miR-4696
- hsa-miR-4701-3p
- hsa-miR-4710
- hsa-miR-4731-3p
- hsa-miR-4737
- hsa-miR-4751
- hsa-miR-4801
- hsa-miR-497-5p
- hsa-miR-499b-3p
- hsa-miR-5004-5p
- hsa-miR-503-5p
- hsa-miR-5094
- hsa-miR-513b-5p
- hsa-miR-519d-3p
- hsa-miR-6083
- hsa-miR-646
- hsa-miR-6512-3p
- hsa-miR-6720-5p
- hsa-miR-6735-5p
- hsa-miR-6736-3p
- hsa-miR-6736-5p
- hsa-miR-6776-5p
- hsa-miR-6838-5p
- hsa-miR-6849-3p
- hsa-miR-6851-5p
- hsa-miR-6879-5p
- hsa-miR-6891-5p
- hsa-miR-708-3p
- hsa-miR-766-3p
- hsa-miR-7843-5p
- hsa-miR-93-5p
